Organism: Candida albicans SC5314
Source: Gene Ontology annotations
Aspect: biological process
Evidence codes: IEA electronic annotation

Genes annotated directly (2):
- HAL21 (3'(2'),5'-bisphosphate nucleotidase): acts upstream of or within, IEA
- HAL22 (Hal22p): acts upstream of or within, IEA

Further genes annotated to more specific terms (87):
BIO3, PCD1, ERG13, LAP3, CAALFM_C502820CA, CAALFM_C404160WA, TES15, CYS4, FAA4, LSC2, MEU1, BIO2, MET16, HYU1, CAALFM_CR09010CA, CDG1, VHR1, VHT1, CAALFM_C200390CA, MVD, ACS1, ERG8, GCS1, THI4, PDB1,
HMG1, CAALFM_C704210CA, MET1, THI6, ECM17, GLR1, GSH2, MET13, MET2, TRX1, MET14, CAALFM_C111100WA, CAALFM_C210060CA, STR2, HOM6, HPD1, SAH1, CAALFM_C205980CA, MET3, CTN1, CTR9, THI20, CAALFM_C305760WA, CAALFM_C206080CA, SAM2,
BIO4, CAB3, CAALFM_C302070CA, CAALFM_CR08310CA, DUG3, TES1, CAALFM_C400060WA, ACS2, MET4, CAALFM_C201860CA, CAALFM_C102970WA, CAALFM_C201160WA, PDA1, MET15, LAB5, CAALFM_C210460CA, THI13, CAALFM_C505130CA, CAALFM_C503840WA, HOM2, CBF1, CAALFM_C205990CA, CAALFM_C111610CA, ERG12, HAL3,
CTN3, CAALFM_C602980CA, CAALFM_C105930CA, CAALFM_C111530CA, CYS3, LAT1, PDX1, CAALFM_C602960WA, CAT2, CIS2, CAALFM_C205960CA, SNZ1

GO term: sulfur compound metabolic process
The chemical reactions and pathways involving the nonmetallic element sulfur or compounds that contain sulfur, such as the amino acids methionine and cysteine or the tripeptide glutathione.
Identifier: GO:0006790
Synonyms: sulfur metabolism; sulphur metabolic process; sulphur metabolism
Parent terms: is a metabolic process
Child terms with annotated genes: sulfur amino acid metabolic process (29); sulfate assimilation (9); acyl-CoA metabolic process (24); glutathione metabolic process (8); biotin metabolic process (5); lipoate metabolic process (1); coenzyme A metabolic process (8); thiamine-containing compound metabolic process (5); sulfur compound biosynthetic process (43); sulfur compound catabolic process (12); S-adenosylmethionine metabolic process (6); thiazole metabolic process (1)
